# ventricular cardiac muscle tissue morphogenesis (GO:0055010)

Organism: Mus musculus
Source: miEAA, GO Annotations indirect mature

microRNAs (31):
mmu-miR-338-3p, mmu-miR-149-5p, mmu-miR-3102-5p, mmu-miR-7b-5p, mmu-miR-122-5p, mmu-miR-146a-5p, mmu-let-7b-5p, mmu-miR-541-5p, mmu-miR-9-5p, mmu-miR-340-5p, mmu-miR-3065-5p, mmu-miR-370-3p, mmu-miR-181a-5p, mmu-miR-21a-5p, mmu-miR-1199-5p, mmu-miR-130b-3p, mmu-miR-181b-5p, mmu-miR-26a-5p, mmu-miR-146b-5p, mmu-miR-532-5p, mmu-miR-3069-3p, mmu-miR-494-3p, mmu-miR-511-5p, mmu-miR-378a-3p, mmu-miR-1a-3p,
mmu-miR-3095-3p, mmu-miR-124-3p, mmu-miR-29b-2-5p, mmu-miR-15a-5p, mmu-miR-877-3p, mmu-miR-758-3p
